Organism: Rattus norvegicus
Source: Rat Genome Database disease ontology annotations
Evidence codes: ISO sequence orthology

Genes annotated directly (5):
- C3 (complement C3): disease progression, ISO PMID:9741227
- Cfb (complement factor B): disease progression, ISO PMID:9741227
- Tert (telomerase reverse transcriptase): ISO PMID:18426652
- Birc5 (baculoviral IAP repeat-containing 5): ISO PMID:18426652
- Tet2 (tet methylcytosine dioxygenase 2): disease progression, ISO PMID:25200248

Disease: Refractory Anemia with Excess of Blasts
Chronic refractory anemia with granulocytopenia, and/or thrombocytopenia. Myeloblasts and progranulocytes constitute 5 to 40 percent of the nucleated marrow cells.
Identifier: DOID:9005969
Synonyms: RAEB; RAEM; Smoldering Leukemia; Smoldering Leukemias; Smouldering Leukemia
Parent terms: is a Refractory Anemia
